Organism: Homo sapiens
Source: DisGeNET, all sources
Class: Finding

Score 0.1 to 0.3 (10):
- COL2A1 (collagen type II alpha 1 chain)
- COMP (cartilage oligomeric matrix protein)
- MYH7 (myosin heavy chain 7)
- PTH1R (parathyroid hormone 1 receptor)
- TTN (titin)
- DYSF (dysferlin)
- GPC6 (glypican 6)
- TRPV4 (transient receptor potential cation channel subfamily V member 4)
- PIEZO2 (piezo type mechanosensitive ion channel component 2)
- NIPA1 (NIPA magnesium transporter 1)

Disease: Limited hip movement
UMLS: C1851542
